BBSome (GO:0034464)
Homo sapiens, miEAA, GO Annotations indirect mature

microRNAs (127):
- hsa-let-7b-5p
- hsa-miR-1207-5p
- hsa-miR-1224-3p
- hsa-miR-1229-5p
- hsa-miR-124-3p
- hsa-miR-1248
- hsa-miR-125a-3p
- hsa-miR-126-5p
- hsa-miR-1264
- hsa-miR-127-5p
- hsa-miR-1285-3p
- hsa-miR-1306-5p
- hsa-miR-1321
- hsa-miR-134-5p
- hsa-miR-138-1-3p
- hsa-miR-138-2-3p
- hsa-miR-142-5p
- hsa-miR-150-5p
- hsa-miR-155-5p
- hsa-miR-1827
- hsa-miR-192-5p
- hsa-miR-197-3p
- hsa-miR-197-5p
- hsa-miR-203b-3p
- hsa-miR-204-5p
- hsa-miR-211-5p
- hsa-miR-2116-3p
- hsa-miR-215-5p
- hsa-miR-2355-5p
- hsa-miR-28-3p
- hsa-miR-3118
- hsa-miR-3121-5p
- hsa-miR-3124-3p
- hsa-miR-3132
- hsa-miR-3184-3p
- hsa-miR-3185
- hsa-miR-3187-5p
- hsa-miR-335-5p
- hsa-miR-340-5p
- hsa-miR-3618
- hsa-miR-3646
- hsa-miR-3662
- hsa-miR-3663-3p
- hsa-miR-3679-3p
- hsa-miR-369-3p
- hsa-miR-3692-5p
- hsa-miR-373-3p
- hsa-miR-374a-5p
- hsa-miR-374b-5p
- hsa-miR-376c-3p
- hsa-miR-377-3p
- hsa-miR-382-5p
- hsa-miR-3929
- hsa-miR-4252
- hsa-miR-4269
- hsa-miR-4270
- hsa-miR-4286
- hsa-miR-432-5p
- hsa-miR-433-3p
- hsa-miR-4441
- hsa-miR-4446-5p
- hsa-miR-4478
- hsa-miR-4524a-3p
- hsa-miR-455-3p
- hsa-miR-4649-3p
- hsa-miR-4698
- hsa-miR-4709-3p
- hsa-miR-4713-5p
- hsa-miR-4722-5p
- hsa-miR-4731-5p
- hsa-miR-4739
- hsa-miR-4742-3p
- hsa-miR-4742-5p
- hsa-miR-4755-5p
- hsa-miR-4756-5p
- hsa-miR-4763-3p
- hsa-miR-4768-3p
- hsa-miR-4778-3p
- hsa-miR-4793-3p
- hsa-miR-4795-3p
- hsa-miR-486-5p
- hsa-miR-5002-3p
- hsa-miR-5006-3p
- hsa-miR-508-5p
- hsa-miR-5088-3p
- hsa-miR-513c-5p
- hsa-miR-514b-5p
- hsa-miR-5189-5p
- hsa-miR-532-3p
- hsa-miR-548at-5p
- hsa-miR-5582-3p
- hsa-miR-5589-5p
- hsa-miR-5590-3p
- hsa-miR-561-3p
- hsa-miR-5692b
- hsa-miR-5692c
- hsa-miR-589-3p
- hsa-miR-593-5p
- hsa-miR-605-5p
- hsa-miR-612
- hsa-miR-623
- hsa-miR-627-3p
- hsa-miR-6499-3p
- hsa-miR-6508-5p
- hsa-miR-6512-3p
- hsa-miR-6516-5p
- hsa-miR-656-3p
- hsa-miR-661
- hsa-miR-6715b-5p
- hsa-miR-6720-5p
- hsa-miR-6734-3p
- hsa-miR-6754-5p
- hsa-miR-676-5p
- hsa-miR-6777-3p
- hsa-miR-6849-3p
- hsa-miR-6860
- hsa-miR-6861-5p
- hsa-miR-6875-3p
- hsa-miR-7154-5p
- hsa-miR-7160-5p
- hsa-miR-766-3p
- hsa-miR-767-5p
- hsa-miR-7703
- hsa-miR-8067
- hsa-miR-8084
- hsa-miR-934
- hsa-miR-939-3p
